Maudiozyma exigua: curated Gene Ontology annotations
Source: UniProt-GOA
Evidence codes: ISS sequence or structural similarity

cytochrome-c oxidase activity (molecular function, GO:0004129)
- COX2 (Cytochrome c oxidase subunit 2): enables, ISS

mitochondrial inner membrane (cellular component, GO:0005743)
- COX2: located in, ISS
